# PHF1 (PHD finger protein 1)

Organism: Homo sapiens
Source: ChEA3 tissue library, hematopoietic
Content: genes co-expressed with the factor in samples of this tissue

Co-expressed genes (300):
FBRS, FMNL1, PNPLA2, ARL8A, PLEKHM2, BRD2, MIDN, ZC3H12A, ANAPC2, CLASRP, ULK1, MAPK8IP3, TMEM259, PPP1R15A, FZR1, DCAF15, CIC, SBNO2, PBX2, HLA-B, JUNB, CSRNP1, LENG8, KLF13, FURIN,
FOSL2, PIM3, ARHGEF1, UBALD1, JUND, MBD6, REXO1, ELF4, TEPSIN, RNF166, ATXN7L3, PER1, CCNL1, CYTH1, ADAM8, CHMP4B, AC093162.5, DNAJB2, KDM2A, RELA, MKNK2, RAPGEF1, LRCH4, EHD1, BTG1,
GRK2, EFHD2, ABHD17A, ATXN1L, SF1, CSNK1D, RIN3, PRR7, H1-10, ARHGAP4, GTPBP1, SUN2, HLA-C, NPEPL1, PPP1R12C, USF2, RARA, UBALD2, MAPKAPK2, HDAC10, DDX39B, BCL3, INPPL1, RP5-966M1.6, KIFC2,
LIMD2, CCDC88B, MCL1, SNRNP70, ZDHHC18, SRRM2, SPI1, GABARAPL1, CHPF2, ARHGAP45, TSC22D4, ZNF865, NBEAL2, MAP7D1, FOXO4, STX16-NPEPL1, ARHGAP33, GRK6, RELT, RP11-1212A22.1, PELI1, WASH5P, AKAP17A, CDKN1B, LMF2,
TNFAIP3, CLCN7, MEF2D, RP11-958N24.1, ZNF316, GMIP, PREX1, ABTB1, HLA-A, RASAL3, NDOR1, PKD1P1, BTG2, MYO9B, HNRNPL, ZMIZ2, ATG2A, ZNF598, IRS2, ZBTB7B, ARRB2, ACADVL, TGOLN2, MGAT4B, PXN,
PPP1R9B, ISY1-RAB43, MARK2, ATXN2L, IER2, SLC6A6, PLEKHO2, RP11-488L18.4, ERF, EIF5, GRINA, RAB5C, RALGDS, CSNK1G2, SLC75A1, LRP10, CRTC2, KDM6B, ZNF787, ZFP36, UBAP1, ATF4, NFKBIA, DUSP8P5, R3HDM4,
MAF1, LTB4R2, MAFK, RAB35, NEURL4, TLE5, TRAF4, ZC3H3, MTCH1, TNIP1, KDM5C, PCNX3, PITPNM1, LEMD2, PPP1R18, KLHL17, MAFG, EMD, MYO15B, DLST, PFKFB3, ZYX, KLF2, SPOCK2, KLF6,
CICP14, NOP53, LASP1, IQSEC1, ARHGEF2, SH3BP5L, CXCR4, KLF16, ARFGAP1, MINK1, SNX18, G0S2, NFKB2, KMT2D, DUSP1, STIMATE-MUSTN1, MXD4, DEF6, TCIRG1, JUN, ACAP3, DENND3, RASGRP2, CDKN2D, SERTAD2,
EHBP1L1, DNM2, STRN4, TRAPPC14, TUBGCP6, HGS, PLPPR2, MYH9, SH3GLB2, KHNYN, ZFAND3, ADGRG3, MIB2, GDI1, PARP10, OGFR, MXD1, EIF1, SBF1, RASSF5, ITPRID2, CSGALNACT2, IZUMO4, SLC9A8, AMDHD2,
PRR12, TXNIP, MLLT6, H1-0, RNF19B, SSH3, ZNF628, CIRBP, SRSF5, TYK2, ITPRIP, RP11-274B21.4, RP1-229K20.5, SPATA2L, MAP2K3, RP3-431A14.4, SCYL1, PACS1, CBX4, ZSWIM8, ARHGDIA, UBC, PLK3, PRR14, WDTC1,
GNB2, CARD19, ACIN1, FREY1, PTP4A1, DDX3X, SUPT5H, PHF2, DGKZ, CRY2, VIM, MID1IP1, PTGER4, AP5B1, FLNA, BAG6, AKAP8L, TRIB1, LMTK1, TREML2, STX11, GSK3A, CXCL8, DENND4B, SH2B1,
RAB44, USP20, CEBPB, BMF, MAN2C1, ADORA2A, PPAN-P2RY11, HNRNPUL1, FUT4, POFUT2, FOSB, RNPEPL1, THEMIS2, DUSP8, YKT6, PTPN23, SH3BP1, FAM193B, USP19, RALY, AKT1, ARAP1, ITGAM, BCL6, SQSTM1
